Compounds and their targets, Probes & Drugs
Organism: Homo sapiens
Each line gives the genes, then the name.

PRNP (cellular pActivity 5.54) -> NGI 1
PRNP (cellular pActivity 6.66) -> WAY-348366
PROK (inhibitor; covalent) -> PD194997
PROKR1 (antagonist; biochemical pActivity 6.96); PROKR2 (antagonist; biochemical pActivity 5.92) -> triazine compound PC10
PROKR1 (antagonist; biochemical pActivity 7.48; cellular pActivity 7.48) -> triazine compound PC7
PROKR1 (biochemical pActivity 5.25; cellular pActivity 5.25); FPR2 (cellular pActivity 5.25) -> US9475795, 19
PROKR1 (biochemical pActivity 5.43; cellular pActivity 5.43); FPR2 (cellular pActivity 5.43) -> ZINC19658740
PROKR1 (biochemical pActivity 6.09; cellular pActivity 6.09); FPR2 (cellular pActivity 6.09) -> US9475795, 80
PROKR1 (biochemical pActivity 6.39; cellular pActivity 6.39); FPR2 (cellular pActivity 6.39) -> US9475795, 89
PROKR2 (antagonist; biochemical pActivity 5.79; cellular pActivity 5.79); PROKR1 (antagonist; biochemical pActivity 7.66; cellular pActivity 7.66) -> triazine compound PC1
PROKR2 (antagonist; biochemical pActivity 7.32) -> PKR-A
PRORS (biochemical pActivity 8.0) -> compound 1 [PMID: 33929818]
PRORS (biochemical pActivity 8.4) -> FEBRIFUGINE
PRORS (biochemical pActivity 9.07); NFE2L2 (cellular pActivity 7.54) -> HALOFUGINONE
PROS (biochemical pActivity 8.37); EPRS1 (biochemical pActivity 9.22) -> PD059940
PROS1 (inhibitor); PROC (inhibitor); PROCR (antagonist) -> Tetradecyl hydrogen sulfate (ester)
PRS (biochemical pActivity 6.3) -> PD233015
PRS (biochemical pActivity 7.58) -> PD095802
PRS (biochemical pActivity 8.3) -> PD086169
PRSS1 (biochemical pActivity 4.0); REP (biochemical pActivity 6.33) -> DAV-CRI-14a23e73-1
PRSS1 (biochemical pActivity 4.0); REP (inhibitor; covalent; biochemical pActivity 4.85) -> PD193301
PRSS1 (biochemical pActivity 4.0); REP (inhibitor; covalent; biochemical pActivity 5.21) -> PD193904
PRSS1 (biochemical pActivity 4.0); REP (inhibitor; covalent; biochemical pActivity 5.24) -> PD194682
PRSS1 (biochemical pActivity 4.0); REP (inhibitor; covalent; biochemical pActivity 5.67) -> PD194683
PRSS1 (biochemical pActivity 4.1); PRSS2 (biochemical pActivity 4.1); PRSS3 (biochemical pActivity 4.1) -> PD007844
PRSS1 (biochemical pActivity 4.1); TPSB2 (biochemical pActivity 4.47); PLAU (inhibitor; biochemical pActivity 4.2) -> Thieno[2,3-B]Pyridine-2-Carboxamidine
PRSS1 (biochemical pActivity 4.33); F7 (biochemical pActivity 6.1); F2 (biochemical pActivity 4.15) -> PD005421
PRSS1 (biochemical pActivity 4.33); PRSS2 (biochemical pActivity 4.33); PRSS3 (biochemical pActivity 4.33) -> PD169109
PRSS1 (biochemical pActivity 4.81); F2 (biochemical pActivity 4.7) -> PD179510
PRSS1 (biochemical pActivity 4.82); TPSG1 (biochemical pActivity 10.0) -> APC-2059
PRSS1 (biochemical pActivity 5.01); PRSS2 (biochemical pActivity 5.01); PRSS3 (biochemical pActivity 5.01) -> PD169105
PRSS1 (biochemical pActivity 5.08); PRSS2 (biochemical pActivity 5.08); PRSS3 (biochemical pActivity 5.08) -> PD169106
PRSS1 (biochemical pActivity 5.34); PLAU (biochemical pActivity 4.59); F2 (biochemical pActivity 4.88) -> PD182232
PRSS1 (biochemical pActivity 5.42); PRSS2 (biochemical pActivity 5.42); PRSS3 (biochemical pActivity 5.42) -> FUKUGETIN
PRSS1 (biochemical pActivity 5.46) -> PD181812
PRSS1 (biochemical pActivity 5.54); F10 (biochemical pActivity 8.7) -> RPR-130737
PRSS1 (biochemical pActivity 5.64); F10 (biochemical pActivity 4.22); PLAU (biochemical pActivity 6.8) -> CRA_10991
PRSS1 (biochemical pActivity 5.92); ST14 (biochemical pActivity 4.85) -> PD181522
PRSS1 (biochemical pActivity 5.93); MURA (inhibitor) -> Aminomethylcyclohexane
PRSS1 (biochemical pActivity 6.37); GAG-POL (biochemical pActivity 5.39); LOXL2 (cellular pActivity 4.58) -> PD041675
